# dol-P-Man:GlcN-acyl-PI alpha-1,4-mannosyltransferase activity

Organism: Rattus norvegicus
Source: Gene Ontology annotations
Aspect: molecular function
Evidence codes: IDA direct assay; IEA electronic annotation; ISO sequence orthology

Catalysis of the reaction: a 2-acyl-6-alpha-D-glucosaminyl-1-(1-radyl,2-acyl-sn-glycero-3-phospho)-1D-myo-inositol + a di-trans,poly-cis-dolichyl beta-D-mannosyl phosphate = a 2-acyl-6-(alpha-D-mannosyl-(1->4)-alpha-D-glucosaminyl)-1-(1-radyl,2-acyl-sn-glycero-3-phospho)-1D-myo-inositol + a di-trans,poly-cis-dolichyl phosphate + H+.

Genes annotated directly (1):
- Pigm (phosphatidylinositol glycan anchor biosynthesis, class M): enables, IDA PMID:15635094; IEA; ISO

Identifier: GO:0180041
Synonyms: glycosylphosphatidylinositol-mannosyltransferase I activity; GPI-MT-I activity
Parent terms: is a GPI mannosyltransferase activity; is a alpha-1,4-mannosyltransferase activity
